abnormality of the hair
Homo sapiens, Harmonizome dataset HPO Gene-Disease Associations

An abnormality of the hair. (Human Phenotype Ontology, HP_0001595)

Link: http://compbio.charite.de/hpoweb/showterm?id=HP:0001595
Set type: phenotype
Association: gene-phenotype associations by mapping disease genes to disease phenotypes
Measurement: association by data aggregation

Genes (586):
A2ML1 ABCA12 ABCA5 ABCC9 ABHD5 ACTB ACTG1 ACVR1 ADA ADAMTS2 AGPAT2 AHI1 AIP AIRE AKT1 ALAD ALDH18A1 ALDOA ALMS1 ALOX12B ALOXE3 ALX1 ALX3 ALX4 ANKRD11
ANOS1 ANTXR1 AP3B1 APCDD1 APOE APTX AR ARHGAP31 ARID1A ARID1B ARL13B ARL6 ARMC5 ARSB ARX ASL ASXL1 ATM ATP6V0A2 ATP7A ATR ATRIP AXIN2 B3GALT6 B3GAT3
B3GLCT B4GALT7 B9D1 BANF1 BBIP1 BBS1 BBS10 BBS12 BBS2 BBS4 BBS5 BBS7 BBS9 BCOR BCR BCS1L BLM BLOC1S3 BMP1 BMP15 BPNT2 BRAF BSCL2 BTD BTK
C12orf57 CACNA1F CAMKMT CANT1 CASR CAV1 CAVIN1 CBL CBS CC2D2A CCBE1 CCDC8 CDH3 CDKL5 CDON CDSN CEP152 CEP290 CEP41 CERS3 CHD7 CHMP1A CHRNG CHST3 CHSY1
CLCN7 CLDN1 CLMP CLP1 CNBP COG4 COL11A1 COL3A1 COL7A1 COLEC11 COX10 COX15 COX7B CPAP CPLANE1 CREBBP CRKL CSPP1 CTC1 CTDP1 CTNS CTSC CUL7 CYP4F22 DCAF17
DCLRE1C DEAF1 DHCR7 DKC1 DLX3 DMPK DOCK6 DOCK7 DOLK DSC2 DSC3 DSG1 DSG4 DSP DTNBP1 DUX4 EBP ECEL1 ECM1 EDA EDA2R EDAR EDARADD EDN3 EDNRB
EFNB1 EHMT1 EOGT EP300 EPG5 EPHX1 EPS8L3 ERCC2 ERCC3 ERCC6 ERCC8 ESCO2 EVC EVC2 EXT1 EZH2 FAM111A FAM111B FAM20A FAM20C FBN1 FBXL4 FBXO31 FGD1 FGF3
FGF5 FGFR1 FGFR2 FGFR3 FIG4 FLCN FLII FLNA FMR1 FNBP4 FOS FOXC2 FOXE1 FOXG1 FOXL2 FOXN1 FOXRED1 FRAS1 FREM1 FREM2 FRG1 FUCA1 GABRD GAN GATA1
GDF3 GDF6 GHR GJA1 GJB2 GJB3 GJB4 GJB6 GLB1 GLI3 GNA11 GNE GNPTAB GNS GRIP1 GTF2H5 GUSB H6PD HBA1 HBA2 HDAC4 HDAC8 HFE HGSNAT HLA-DRA
HLCS HMGA2 HNF1B HOXC13 HPD HPGD HPS1 HPS4 HPS5 HPS6 HR HRAS HSPG2 HTRA1 IDS IDUA IFT122 IFT27 IFT43 IKBKG IL1RAPL1 IL2RG IL7R INPP5E INSR
IRF6 IRX5 JUP KANSL1 KAT6B KCNAB2 KCNJ8 KCNK9 KCTD1 KDM5C KDM6A KIF7 KIFBP KIT KLLN KMT2A KMT2D KRAS KRT10 KRT14 KRT16 KRT17 KRT6A KRT6B KRT71
KRT74 KRT81 KRT83 KRT85 KRT86 LAMA3 LAMB3 LAMC2 LAMTOR2 LEMD3 LETM1 LHX1 LIG4 LIPH LIPN LMNA LMNB2 LPAR6 LRP2 LRP5 LRPPRC LYST LZTFL1 MAN1B1 MAN2B1
MAP2K1 MAP2K2 MAP3K1 MAPK1 MASP1 MBD5 MBTPS2 MC1R MCCC2 MECP2 MED12 MEF2C MEGF8 MEOX1 MGAT2 MGP MID1 MITF MKKS MKS1 MLPH MMP1 MMP14 MMP2 MOGS
MPLKIP MSX1 MT-CO1 MT-CO2 MT-CO3 MT-ND1 MT-ND4 MT-ND5 MT-ND6 MT-TF MT-TH MT-TL1 MT-TQ MT-TS1 MT-TS2 MT-TW MTAP MYO5A NAA10 NAGLU NBAS NBN NDN NDUFA10 NDUFA12
NDUFA2 NDUFA9 NDUFAF2 NDUFAF6 NDUFS3 NDUFS4 NDUFS7 NDUFS8 NECTIN1 NECTIN4 NELFA NF1 NFIX NFKB2 NFKBIA NHP2 NIPAL4 NIPBL NOP10 NOTCH1 NOTCH2 NPHP1 NRAS NSD1 NSD2
NSDHL NSUN2 NTNG1 NTRK1 OBSL1 OCA2 OCRL OFD1 ORC1 OTX2 PAH PAPSS2 PAX3 PCNT PDE4D PDE6D PEPD PEX19 PEX7 PHF6 PHF8 PHGDH PIGL PIGV PIK3CA
PIK3R1 PKP1 PLEC PLOD3 PNPLA1 POC1A POLR1C POLR1D POMC PORCN PPARG PPM1B PPP1R3A PQBP1 PRDM16 PREPL PRKACA PRKAR1A PRRX1 PTDSS1 PTEN PTPN11 PTPN22 PUS1 PYCR1
RAB18 RAB27A RAB3GAP1 RAB3GAP2 RAD21 RAF1 RAG1 RAG2 RAI1 RBBP8 RBM28 RBPJ RECQL4 RET RIN2 RIPK4 RIT1 RMRP RNU4ATAC ROR2 RPGRIP1L RPL21 RPS6KA3 RTEL1 SAT1
SATB2 SCARF2 SDCCAG8 SDHA SDHB SDHC SDHD SEC23A SEMA3E SETBP1 SETD5 SF3B4 SGSH SHANK3 SHOC2 SKI SKIC2 SKIC3 SLC12A6 SLC17A5 SLC24A5 SLC35A2 SLC39A4 SLC3A1 SLC45A2
SLC7A7 SLC9A6 SLCO2A1 SLCO5A1 SLITRK1 SLURP1 SMAD4 SMARCA2 SMARCA4 SMARCAL1 SMARCB1 SMARCE1 SMC1A SMC3 SMCHD1 SMOC1 SNAI2 SNRPE SNRPN SNX10 SOS1 SOX10 SOX11 SOX18 SPINK5
SPRED1 SRCAP SRD5A2 SRD5A3 ST14 STAMBP SUCLA2 SULF1 SUMF1 SUOX SURF1 SZT2 TBC1D20 TBX15 TBX2 TBX3 TBX4 TBX6 TCF12 TCIRG1 TCOF1 TCTN1 TCTN2 TCTN3 TECPR2
TERC TERT TFAP2A TFAP2B TGM1 THOC6 TINF2 TMCO1 TMEM138 TMEM216 TMEM231 TMEM237 TMEM67 TNFRSF1A TNFSF11 TNXB TP63 TRAF6 TRAPPC9 TRIM32 TRPS1 TRPV3 TSC1 TTC8 TTI2
TUBGCP6 TWIST1 TWIST2 TYR TYRP1 UBE2A UBE3A UBE3B UBR1 UQCC2 UROC1 UROD UROS USB1 VDR VPS13B WASHC5 WDPCP WDR19 WDR35 WDR81 WNT10A WNT4 WNT5A WRAP53
WRN XYLT1 YARS2 ZBTB20 ZC4H2 ZDHHC15 ZEB2 ZIC2 ZMPSTE24 ZNF423 ZNF469
